Organism: Rattus norvegicus
Source: Alliance of Genome Resources disease annotations
Evidence codes: IEA electronic annotation

Associated genes (1):
- Sdr9c7 (short chain dehydrogenase/reductase family 9C, member 7): implicated via orthology, IEA based on SDR9C7 (Hsa), Sdr9c7 (Mmu)

Disease: autosomal recessive congenital ichthyosis 13
An autosomal recessive congenital ichthyosis that is characterized by abnormal skin scaling over the whole body and that has material basis in  homozygous mutation in the SDR9C7 gene on chromosome 12q13.3.
Identifier: DOID:0080257
Synonyms: ARCI13; SDR9C7-RELATED CONDITION
Parent terms: is a autosomal recessive congenital ichthyosis
